# cellular response to cadmium ion

Organism: Homo sapiens
Source: miEAA, miRPathDB GO Biological process mature

microRNAs (16):
hsa-miR-892b, hsa-miR-219a-5p, hsa-miR-378a-3p, hsa-miR-451a, hsa-miR-133b, hsa-miR-203a-3p, hsa-miR-668-3p, hsa-miR-133a-5p, hsa-miR-125a-5p, hsa-miR-155-5p, hsa-miR-196b-5p, hsa-miR-550a-3p, hsa-miR-143-3p, hsa-miR-9-3p, hsa-miR-491-5p, hsa-miR-27a-5p
